Cough headache
Homo sapiens, Enrichr library Rare Diseases GeneRIF ARCHS4 Predictions

Set type: genes associated with a disease
Resource: https://www.ncbi.nlm.nih.gov/gene/about-generif

Genes (200):
ABAT, ABCA2, ABR, ACSL1, ACSM2A, ACSM5, ADH1A, ADH1B, AFM, AGXT, AK5, ALDH2, ALDH4A1, AMPD3, APOA5, APOC4-APOC2, ARG1, ARHGAP31, ARHGEF10L, ARHGEF11, ARL8A, ASPNAT, ATP2B2, ATP6V0A1, B3GAT1,
BCL2L2, BCL3, BSN, C1orf115, C1S, C2, C4A, C6, C8A, C8B, CADM3, CAMK2A, CAMK2B, CAMKK2, CAMTA2, CHN1, CHRD, CLIP2, CLSTN3, CPB2, CPLX2, CTIF, CYP27A1, CYP2C8, CYP2C9,
CYP2E1, CYP4A11, CYP4F2, DAGLA, DIRAS2, DLG4, DLGAP1, DNAJB2, DNAJC6, DNM1, DOCK4, DPYS, ECHDC2, EPB41L1, EPB41L3, F11, F9, FAIM2, FCGRT, FMO3, FNIP2, GABARAPL1, GABBR1, GAS7, GJB1,
GNAO1, GRIN1, GRINA, H6PD, HAO1, HP, HPCAL4, HPR, HSD17B6, IDS, IQSEC1, ITIH1, ITIH4, ITPK1, KCNA2, KCNJ9, KIAA0513, KIF5A, KLF9, KNG1, LGI3, LILRB5, LMTK1, LRP1, LYNX1,
MAOB, MAP1A, MAP1LC3A, MAT1A, MBL2, MCF2L, MGLL, MLXIPL, MMP19, MRAS, MTND4P20, MTURN, NAPB, NCDN, NCS1, NDRG2, NDRG4, NFASC, NGEF, NINJ1, NR1I2, NUCB1, OPTN, ORM2, OTC,
PACSIN1, PAH, PDE4DIP, PFKFB3, PHLDB1, PHYHIP, PIP5K1C, PKD1, PLEKHM2, PLG, PNMA8B, PPP2R2C, PROC, PSD, RAPGEF4, RGL1, RNF19B, RP5-966M1.6, RPH3A, RUSC2, SCN1B, SCN2B, SDS, SEC16B, SELENOP,
SEPTIN4, SERPINA4, SERPINC1, SERPING1, SIRPA, SLC12A5, SLC17A7, SLC1A2, SLC22A1, SLC22A17, SLC25A18, SLC2A2, SLC38A3, SLC43A2, SLC66A2, SLC6A1, SLC6A17, SLCO2B1, SNAP25, SNAP91, SOCS3, SOD2, SPTBN4, SRC, STX1B,
STXBP1, SV2B, SYN1, SYN2, SYNPO, SYP, TEF, THRA, TMBIM1, TMEM127, TMEM176A, TMOD2, TMT1A, TNIP1, TNS2, TOLLIP, TOM1, TOM1L2, TP53INP2, TPCN1, TPPP, UGT2B7, VAMP2, WBP2, ZSWIM8
